Organism: Homo sapiens
Source: ChEA3 tissue library, lymphatic
Content: genes co-expressed with the factor in samples of this tissue

Co-expressed genes (300):
PPP2CB TIMP2 MARVELD1 RAC1 BCAR1 PARVA SYNPO NACAD CIMAP1D RAB5C CKAP4 CHMP4B APP GNA11 FBLIM1 ZC3H7B SYDE1 MTUS1 FBXL7 ARAP3 PDLIM1 GNAI2 EHD2 SEPTIN10 BEX3
PEA15 ARHGEF17 MAPK3 H1-0 BCL2L2 FOXC2 PGRMC2 VAMP3 CAV2 SOX18 CAVIN1 RAB13 TEAD2 NFIX SEC63 LOX ARHGAP23 ZYX EPB41L2 LAMP1 SPARC MYO1C S100A16 CD34 AC009336.19
WFS1 KANK2 CNOT12 LAPTM4A SDF4 TSPAN9 PAIP1 CDC42BPB NR2F1 PTMS NGF C8orf48 CD276 EFEMP2 SH3GL1 ATP2A2 NR2F2 TMEM109 ARPC1A ARHGEF15 CTIF SGCB IGFBP4 SORBS3 ITGB5
TAOK2 BCAM ANXA5 A4GALT AFAP1 LIMA1 PCDHGB7 ZFAND3 CALU SIRPA RAD23B CRTAP EPAS1 RRAS SH3D19 GSTA4 RHBDF1 CST3 DIRAS3 RBFOX2 CYB5R3 EFNB2 EPN2 CAV1 RTN4
ACTN1 PPIC FGFR1 TJP1 BOD1 TCEAL4 RCN3 SHISA4 SENP3 FERMT2 DBN1 SH3RF3 GPRC5B CLEC14A OCRL CTTN B4GAT1 CPNE2 KIF13A MXRA7 YWHAG WLS DOCK6 SCARB2 THRA
ASAP2 TNFRSF1A PLPPR2 MGLL ERG CERCAM JCAD STX12 IQCJ-SCHIP1 FKBP9 PCDHB7 PALMD CORO1C TNS2 NYAP1 FAM120A EMILIN1 SPNS2 GNB1 DDAH1 DNALI1 ADGRL4 PHC2 PCDHGA2 STRN4
NECTIN2 RBMS2 AADAT MFAP2 PCDHGC3 CENPB CALD1 KIF1C ZNF768 TSLIG3A MDK GNG12 THSD4 CASKIN2 COLEC12 SRF YWHAE OLFML3 CARM1 DAP ACSS2 PDLIM7 PACSIN2 RHOJ KDELR1
CD9 OBSL1 WWTR1 SORBS2 DUSP3 SMTN PCGF2 SHB NUMBL SH3PXD2B PIERCE2 SEPTIN5 EVC GRN ARMCX2 VKORC1L1 ASPH LTBP1 ITGA3 GIPC1 TSPAN18 CSNK1E TBX1 YWHAH MSRB3
PXDN YBX1 FZD1 DLC1 TRIP6 FKBP10 LEPROT PRRG1 HDGF DAB2 NHERF2 COL18A1 VAT1 PROCR RTL8B CLIP3 REXO2 HEBP1 FAM114A1 FSTL1 GIPC3 CAVIN3 PCYOX1 TCF7L1 MRAS
TUBB6 SCNN1B BOK CLIC4 TEAD1 PIP5K1C NLGN2 LTBR CCN1 RAMP2 CDC42EP1 POGLUT3 MCFD2 LTBP3 DVL3 SCARA3 MYCT1 TMEM248 DAB2IP CD151 GSTT2 BMP1 C1orf115 PDLIM4 ABI3BP
S100A13 PDIA5 BCL6B MET CCNYL1 PNMA1 IPO7 KIRREL1 WIZ SOX7 SNX7 HOXD9 LRRC71 CYGB BGN GAS2L1 PDGFB BMERB1 PLXND1 ADGRA2 TBX18 LAMC1 DMTN CCDC149 C3orf36
AKAP1 C5orf24 PEAR1 SLC45A1 KMT5A ANGPTL2 PTPN12 CUEDC1 MIMS2 SLC25A23 TUSC1 PALM HEXB TCF15 IL13RA1 TEX2 ERF TPRG1L DAGLA SOX12 FMNL2 SNX33 CAMSAP2 RET DNAAF9

Transcription factor: NFE2L1 (NFE2 like bZIP transcription factor 1)
